trochlear nerve formation
Rattus norvegicus, Gene Ontology annotations

The process that gives rise to the trochlear nerve. This process pertains to the initial formation of a structure from unspecified parts. The trochlear nerve is a motor nerve and is the only cranial nerve to exit the brain dorsally. The trochlear nerve innervates the superior oblique muscle.

Identifier: GO:0021642
Parent terms: is a cranial nerve formation; part of trochlear nerve morphogenesis
Aspect: biological process
Evidence codes: ISO sequence orthology

Genes annotated directly (1):
- Phox2a (paired-like homeobox 2a): involved in, ISO
